Gene set: mitotic DNA integrity checkpoint (GO:0044774)
Species: Saccharomyces cerevisiae
Database: YeastEnrichr library GO Biological Process 2018
Set type: genes annotated to a Gene Ontology biological process

Genes (19):
SLD2 CHK1 MAD1 CDC6 RAD24 CDC7 RAD53 ORC1 RCK1 DUN1 BUB3 SIR3 MAD2 DBF4 MEC3 IPL1 POL2 MAD3 TOP2
